GO term: intracellular sterol transport
Species: Xenopus laevis
Database: Gene Ontology annotations
Description: The directed movement of sterols within cells.
Identifier: GO:0032366
Parent terms: is a sterol transport; is a intracellular lipid transport
Child terms with annotated genes: intracellular cholesterol transport (6)
Aspect: biological process
Evidence codes: IEA electronic annotation

Genes annotated directly (2):
- arv1.S (ARV1 homolog, fatty acid homeostasis modulator S homeolog): acts upstream of or within, IEA
- arv1.L (ARV1 homolog, fatty acid homeostasis modulator L homeolog): acts upstream of or within, IEA

Further genes annotated to more specific terms (6):
npc2.L, npc2.S, relch.L, relch.S, star.L, stard4.L
